# biotin metabolic process

Organism: Candida albicans SC5314
Source: Gene Ontology annotations
Aspect: biological process
Evidence codes: IMP mutant phenotype

The chemical reactions and pathways involving biotin, cis-tetrahydro-2-oxothieno(3,4-d)imidazoline-4-valeric acid; the (+) enantiomer is very widely distributed in cells and serves as a carrier in a number of enzymatic beta-carboxylation reactions.

Genes annotated directly (2):
- VHR1: acts upstream of or within, IMP PMID:32083801
- VHT1: acts upstream of or within, IMP PMID:32083801

Further genes annotated to more specific terms (3):
BIO2, BIO3, BIO4

Identifier: GO:0006768
Synonyms: biotin metabolism; vitamin B7 metabolic process; vitamin B7 metabolism; vitamin H metabolic process; vitamin H metabolism
Parent terms: is a sulfur compound metabolic process; is a monocarboxylic acid metabolic process
Child terms with annotated genes: biotin biosynthetic process (3)
